# mitochondrial tyrosyl-tRNA aminoacylation

Organism: Bos taurus
Source: Gene Ontology annotations
Aspect: biological process
Evidence codes: IEA electronic annotation

The process of coupling tyrosine to tyrosyl-tRNA in a mitochondrion, catalyzed by tyrosyl-tRNA synthetase. In tRNA aminoacylation, the amino acid is first activated by linkage to AMP and then transferred to either the 2'- or the 3'-hydroxyl group of the 3'-adenosine residue of the tRNA.

Genes annotated directly (1):
- YARS2 (tyrosyl-tRNA synthetase 2): involved in, IEA

Identifier: GO:0070184
Parent terms: is a tyrosyl-tRNA aminoacylation; is a tRNA aminoacylation for mitochondrial protein translation
